Transporter unspecfic (TP)
Therapeutic Target Database, literature-reported target



Drugs by highest clinical status
Investigative: LIM-5310 (activator)
